# lipoma

Organism: Caenorhabditis elegans
Source: Alliance of Genome Resources disease annotations
Evidence codes: IEA electronic annotation

A cell type benign neoplasm that is composed of lipocytes.

Associated genes (1):
- hmg-11 (HMG): implicated via orthology, IEA based on HMGA2 (Hsa)

Further genes annotated to more specific terms (1):
age-1

Identifier: DOID:3315
Synonyms: atypical lipoma; atypical lipomas; benign lipomatous tumor; benign tumor of adipose tissue; Fatty Tumor; Hibernoma
Parent terms: is a cell type benign neoplasm; is a connective tissue benign neoplasm; is a Adipose Tissue Neoplasms
Child terms with annotated genes: CLOVES syndrome (1)
